# Top 500 down genes from SARS-CoV-2 infection in human lung from GSE150316

Organism: Homo sapiens
Source: Enrichr library COVID-19 Related Gene Sets 2021
Set type: gene sets from coronavirus studies: infection signatures, host interactors and screen hits
Resource: https://maayanlab.cloud/covid19/

Genes (177):
MTIF3, S100A1, GTPBP8, TOMM40L, GABPA, HAPLN1, TMEM260, KCNK10, TRPM1, KCNJ3, MTMR12, FBXO47, WDR37, OR8A1, SNRPD3, OCRL, FBXL12, HOXA4, PTK6, CELF5, RCSD1, ACTRT1, GPLD1, APCDD1L, TXNDC17,
OR8D1, BBS9, NPAT, VAT1L, PARD6G, STX4, TBC1D2, PRR21, BTNL2, CAMK2B, WFIKKN2, WT1, KRABD5, NPAS4, SPIDR, TMEM196, GPATCH2, GNA15, GPR119, OR4C45, ABHD6, HSD11B2, CXXC1, SUV39H2, ELMOD1,
ZSWIM2, PHOSPHO1, ID1, MOSPD2, NCALD, LRRC4C, KPNA2, ZNF561, FAM9A, CCDC27, SLC39A6, ATP12A, CYP4F12, DHX8, MTX3, SLC27A5, HNMT, UHRF1, HNRNPCL2, LRRC66, MCM5, ST6GAL2, FAM76A, PHOX2A, DLG4,
LINGO1, LBR, GFER, PAAF1, OR4C5, TACR1, OR5J2, ARHGAP11B, SYNDIG1L, FBXO15, SLC26A7, SRFBP1, POLA1, TLE6, CRIP3, SRD5A1, XRCC1, IL4, UGT1A4, REXO1, ETNPPL, OR52A1, MYOZ1, HPD, NHLH1,
ZNF396, ZC3H11B, AMPD1, CCDC70, G6PC2, PCDHGB5, SLC35D2, NUP85, RUMY1, FAM149B1, MUC17, CHRM4, SYN3, GJB5, UTP6, OR2T27, VPREB1, ART4, ILKAP, NAGS, FXYD1, ARF5, SETD1A, KRTDAP, KRT37,
LINGO2, ZNF324B, PASD1, KLC3, MFRP, LILRA2, HMSD, ZRANB1, RNF151, DAND5, ZP1, MYCN, HOXB8, OR4K17, GALNTL5, TRMT11, CR2, CYP2F1, TMEM50A, KIF5C, KCNK2, PPCDC, PIWIL4, RPS6KA4, REEP4,
ALX4, ZNF841, CYP26C1, OTUD6B, NKD2, ZBTB18, OR2G2, COPRS, OOSP2, FAM111B, SCNN1D, ATPAF2, SH3BGR, BTNL8, IL37, GRIN3A, CLPSL1, RABAC1, IKBKE, DDX25, METTL2A, GOLGA6A, SLC17A1, RFX6, CEP85,
ASZ1, ZFYVE9

Study: GSE150316
